Organism: Homo sapiens
Source: Harmonizome dataset GO Biological Process Annotations
Set type: biological process
Association: gene-biological process associations from curated gene annotations
Measurement: association by literature curation

Genes (16):
ACAA2, ATF2, BCL2L11, BID, BLOC1S2, BNIP3, BNIP3L, CAMK2A, EYA2, MTCH2, NAIF1, RHOT1, RHOT2, RTL10, THEM4, TP53

Gene list: regulation of mitochondrial membrane permeability involved in apoptotic process
Any regulation of mitochondrial membrane permeability that is involved in apoptotic process. (Gene Ontology, GO_1902108)
Link: http://amigo.geneontology.org/amigo/term/GO:1902108
